Compounds and their targets, DrugCentral
Organism: Sus scrofa

ofloxacin: Trypsin (P00761; pAC50 5.03; enzyme)
omeprazole: Potassium-transporting ATPase (ATP4B|ATP4A; pIC50 5.42; enzyme)
orlistat: Pancreatic triacylglycerol lipase (PNLIP; pIC50 6.66; enzyme)
ouabain: Sodium/potassium-transporting ATPase subunit alpha-2 (ATP1A2; pIC50 6.169; ion channel)
oxymetazoline: Alpha-2A adrenergic receptor (ADRA2A; pKi 7.68; gpcr)
papaverine: Cyclic AMP-specific phosphodiesterase SSPDE4A1A (PDE4A; pIC50 5.77; enzyme)
papaverine: Cyclic nucleotide phosphodiesterase PDE3A (Q9XSW7; pIC50 6.21; enzyme)
pentamidine: Acrosin (ACR; pKi 5.64; enzyme)
podophyllotoxin: Tubulin (TUBA1A; pKi 5.66; structural)
podophyllotoxin: Tubulin alpha-1A chain (TUBA1A; pIC50 6.34; structural)
prazosin: Alpha-2A adrenergic receptor (ADRA2A; pKi 5.39; gpcr)
pregabalin: Uncharacterized protein; Voltage-dependent calcium channel alpha-2 delta subunit (CACNA2D1; pIC50 7.14; ion channel)
probucol: Trypsin (P00761; pIC50 4.47; enzyme)
propamidine: Acrosin (ACR; pKi 5.46; enzyme)
proscillaridin: Sodium/potassium-transporting ATPase subunit alpha-2 (ATP1A2; pIC50 7.056; ion channel)
quercetin: Alcohol dehydrogenase [NADP(+)] (AKR1A1; pIC50 4.42; enzyme)
quercetin: Aldose reductase (AKR1B1; pIC50 4.3; enzyme)
quercetin: Cytosol aminopeptidase (LAP3; pIC50 4.46; enzyme)
racecadotril: Neprilysin (MME; pIC50 8.21; enzyme)
rizatriptan: 5-hydroxytryptamine receptor 1D (HTR1D; pIC50 7.3; gpcr)
sumatriptan: 5-hydroxytryptamine receptor 1D (HTR1D; pIC50 7.7; gpcr)
tacrine: Muscarinic acetylcholine receptor M2 (CHRM2; pEC50 5.2; gpcr)
tamoxifen: Sodium/potassium-transporting ATPase subunit alpha-2 (ATP1A2; pIC50 4.807; ion channel)
tolrestat: Alcohol dehydrogenase [NADP(+)] (AKR1A1; pIC50 6.27; enzyme)
tolrestat: Aldose reductase (AKR1B1; pIC50 7.82; enzyme)
ubenimex: Aminopeptidase N (ANPEP; pKi 9.3; enzyme)
ubenimex: Cytosol aminopeptidase (LAP3; pIC50 5.28; enzyme)
ubenimex: Cytosol aminopeptidase (LAP3; pIC50 5.28; enzyme)
valproic acid: Alcohol dehydrogenase [NADP(+)] (AKR1A1; pIC50 4.05; enzyme)
vasopressin: Vasopressin V2 receptor (AVPR2; pIC50 8.48; gpcr)
verapamil: Muscarinic acetylcholine receptor M2 (CHRM2; pEC50 4.51; gpcr)
yohimbine: Alpha-2A adrenergic receptor (ADRA2A; pKi 8.36; gpcr)
